Organism: Mus musculus
Source: Enrichr library Allen Brain Atlas
Set type: genes expressed above or below the brain average in a brain structure
Resource: http://www.brain-map.org/

Up-regulated or higher (301):
Nipal2, Mos, Il1rl1, Drd2, Ankrd24, Cdhr2, Tnn, Carmil3, Th, Xpnpep2, Pafah1b3, Upf2, C12ORF5, Osbpl9, Cyb561d2, Il13ra1, Gtpbp8, Mog, Slc22a15, Crebzf, Elovl6, Paqr5, Elavl2, Vma12, Ptpn11,
Zfp14, Sord, Lrrcc1, Kcnk5, Il31ra, Bcas1, Vipr2, Rnf170, C9orf72, Pbx3, Ntsr1, Pgm1, Slc6a3, Tacr3, Fah, Lrrc61, Anxa10, Cdc6, Ebf3, Eaf1, Crebl2, Ltbp3, Lix1, Rraga, Rigi,
Slc30a9, Rbpjl, Fnip2, Otp, G6pc3, Rab11a, Mif, Bbs4, Ddc, Pax5, Nemp1, Pnoc, Ttf2, Gsdme, Ppl, Upk3a, Esrrb, ZNF395, Ntn1, ZNF804B, Aldh1l1, Mmp27, Apeh, Msc, CSHL1,
Qdpr, Mrpl21, Clrn3, Optn, Npas1, Mob3a, Clptm1l, Ttyh2, Gatm, Chrna5, Akr1b10, Fmnl3, Noc3l, Ttc23l, Cep43, Kcns3, Aldoc, Teddm1a, Nmrk2, Itgad, Mobp, Pigt, Kcnk9, Ufsp2, En1,
Isl2, Mkrn2, Gpr65, Slc18a2, Armcx6, Slc37a2, Nsmaf, Tph2, Foxa1, Cryba2, Fam184a, Gip, Ctnna1, Cdc7, Pcdhb16, Kcnd3, C1ORF233, Icmt, Hcn2, Klhl1, Ano10, Naa50, Irx2, Col4a2, Ripk3,
Insig1, Agtr2, Or4q3, Foxa2, Vav1, Slfnl1, Slc46a2, Wasf3, Scgb3a2, Chchd1, S100a9, Adss1, Fyttd1, Awat2, Invs, Shd, Dpysl3, Clcn6, Lsm5, Prmt2, Pdilt, Kank4, Ptpru, Nsun4, Slc18a3,
Liph, Pax7, Mboat1, Plpp5, Ndufaf2, C3ORF67, Xrcc3, Slc17a8, Abat, Mtrr, Wwp2, Ube2v2, Gabrp, Nrip2, Crybb2, Slc13a1, C1ql2, Vmo1, Prkra, Ndufab1, Apoc4, Lrrc24, Sec24a, Fam169a, Tmem53,
Clcn5, Or4c3, Gltpd2, Dnpep, Commd9, Lrrc69, Gimap6, Lmln, Usp8, Rida, Pttg1, Ugdh, Klf11, Slc25a13, Ppara, Slc7a13, Cubn, Slc5a7, Tnfsf14, Slc6a4, Dbx1, Cpa5, Cyp2s1, Ankrd34b, Ccdc89,
Phb1, Sncg, Col11a1, C9ORF9, Igsf10, Cacna2d2, Npff, Ret, Chrna4, Zcchc17, Gucy2c, Mtmr2, Dlk1, Clgn, Gch1, Cct8, Cast, Pcdhac1, Gsdmd, Gpr20, Asl, Galnt4, Dennd1b, Timcc, Pms1,
Cd3g, Clic6, Maob, Spsb2, Cetn1, Sv2c, Cygb, Glra1, E2f2, Angptl3, Cxcl2, Isoc1, Nanos3, Slc4a9, Chrnb3, Mrpl19, Rit2, Chaf1b, Kif3a, Fign, Chrna1, Atpaf1, Aldh1a1, Plekhh1, Htr1a,
Lipa, Amtn, Atpsckmt, Iqcj, Lbh, Sdc2, Hcrtr1, Plcxd3, Exd1, Eml2, Slc10a4, Pcdhb3, Nkain4, Lrrc3b, Sc5d, Pigl, Rpl12, ZNF384, Spem1, Agr3, LOC100506944, Rcan3, Bcl2, ZNF665, Aldh5a1,
Gjd3, Or52h1, C11ORF94, Rbpj, Lrrc27, Mpl, Spopl, Sntb2, Vash2, CYP2F1, Pcca, Vegfb, Sgpp2, Arl2, Chrm5, Grb10, Tmem154, Lgi3, Rragb, Apba1, Plekhg3, Pgghg, Gpr37, Ptger2, Zfp551,
Micos10

Down-regulated or lower (300):
Abca13, Abhd2, Acap2, Acap3, Adamts15, Adamts18, Adamts20, Adora1, Alkbh8, Ampd1, Apex2, Aqp2, Ar, Arhgap28, Arid5a, Arl5b, Arpp21, Asxl3, Atp10a, Atp7a, Axin2, Bag4, Bahcc1, Bcl2l11, Bcl9l,
Bsx, C12ORF73, C16ORF95, C17ORF50, C19ORF67, C1ORF74, C2ORF69, C6ORF15, C9ORF131, Ca5b, Camk1g, Camk2a, Capg, Catsper1, Ccdc121, Ccdc122, Ccdc14, Ccdc60, Ccdc86, Ccng1, Cd300lb, Cd37, Cdc42se1, Cdh26, Cdrt4,
Cdx2, Cenpi, Cep57l1, Cfap52, Cib4, Cnot8, Col4a3, Cox7a1, Cryl1, Csrnp2, Ctcf, Ctdsp1, Ctsg, Ctsz, Cysltr2, Dars2, Dbx2, Ddx3y, Dgkg, Hrh2, Dhx33, Disp3, Dkk1, Dmrta1, Dnai3,
Dnajc16, Drc5, Dsc2, Dsg2, Dusp18, Dusp23, Dusp6, Dzip1l, Efhc1, Egfl7, Hlf, Exoc3l2, Fam81a, Fbxo6, Fgf17, Fgf8, Fgfbp3, Fkbp5, Fmn1, Fndc3b, Foxc1, Foxi3, Foxl1, Foxo1, Frzb,
G2e3, Gabra2, Gabrg3, Gbp5, Gcm2, Gldc, Glod5, Gm2a, Gmeb1, Gmeb2, Gpa33, Gpr149, Gprc5a, Grap, Grpr, Gstm5, Hand1, Hars2, Hc, Hivep3, Hk2, Hnf4a, Hnrnpf, Hoxb3, Hoxd13,
Hoxd3, Hpgds, Hrh1, Hyal3, Ift27, Il17re, Il1rap, Il22ra1, Il2rb, Iqcf5, Irf5, Islr2, Itga1, Itga8, Iyd, Jam2, Jpt2, Kcnip2, Kcnmb1, Kcnv1, Kdm6a, KIAA2022, Klk10, Klk7, Krt24,
Larp1, Lhx2, Lhx6, Lrp10, Ly96, Mafb, Magt1, Map3k5, Mcm4, Mcm6, Mertk, Mgat4a, Mier2, Mixl1, Mlec, Mphosph10, Mpig6b, Mrgprx3-ps, Mstn, Mybpc1, Myh3, Myh9, Mzf1, Nab2, Nadk,
Nalcn, Ncf2, Nol4, Nppc, Nr2c2ap, Nr3c1, Nras, Nuak1, Nxnl2, Or51a7, OR8H1, P2ry6, Pard6b, Parp9, Pask, Pcdhga1, Pcdhga4, Pcdhga5, Pcdhga9, Pcdhgb2, Pdlim5, Per1, Pfkfb4, Pglyrp3, Piwil4,
Pkp3, Plbd1, Plcb2, Plscr4, Pnmt, Pnrc2, Polq, Polr2g, Ppwd1, Prelid2, Psmd8, Ptk2b, Ptprr, Pus3, Rab3d, Rag1, Ramp1, Rap2b, Rbfox1, Rbp1, Rc3h1, Reln, Rem2, Rfx2, Rgs4,
Rhbg, Rnf138, Rnf167, Rnf20, Ror2, Rprm, Rtn4rl1, S100a13, Sack1e, Scnn1a, Sec24d, Sema3a, Serpinb9, Sh3tc1, Shank3, Sil1, Ska1, Slc17a3, Slc17a7, Slc46a1, Slc4a11, Slco2b1, Slurp1, Smyd5, Snai2,
Socs6, Sowaha, Sp3, Sp7, Spata24, Spib, Strc, Sumo3, Sycp2, Syt10, Tac2, Taf12, Tbx4, Tctn2, Tecta, Tekt3, Tex28, Tgfb1i1, Thap2, Tiam1, Tiam2, Ticam1, Tmem215, Tnfaip8l3, Tnik,
Tns4, Traip, Trip13, Trp73, Tsen34, Tspan5, Ttc29, Ttr, Txnip, Ubxn6, Ucma, UGT2B10, Uhrf2, Unc5c, Usp16, Usp2, Usp28, Vegfc, Vil1, Wfdc9, Xrcc1, Ythdc1, Zfyve21, Zic1, Zic2

Set: mantle zone of m2B
